Organism: Dictyostelium discoideum
Source: Gene Ontology annotations
Aspect: molecular function
Evidence codes: IBA biological aspect of ancestor; IEA electronic annotation

Genes annotated directly (1):
- DDB_G0278903 (hypothetical protein): enables, IEA; IBA

GO term: tubulin-tyrosine ligase activity
Catalysis of the reaction: ATP + detyrosinated alpha-tubulin + L-tyrosine = alpha-tubulin + ADP + phosphate.
Identifier: GO:0004835
Synonyms: tubulinyl-tyrosine ligase activity
Parent terms: is a acid-amino acid ligase activity; is a catalytic activity, acting on a protein
